Organism: Macaca mulatta
Source: Gene Ontology annotations
Aspect: biological process
Evidence codes: IEA electronic annotation

Genes annotated directly (2):
- EDNRA (endothelin receptor type A): involved in, IEA
- EDN1 (endothelin 1): involved in, IEA

Further genes annotated to more specific terms (2):
GSC SOX9

GO term: neural crest cell fate commitment
The process in which a cell becomes committed to become a neural crest cell.
Identifier: GO:0014034
Parent terms: is a stem cell fate commitment; part of neural crest formation; part of neural crest cell differentiation
Child terms with annotated genes: neural crest cell fate specification (2)
